# galp

Organism: Homo sapiens
Source: Harmonizome dataset GeneRIF Biological Term Annotations
Set type: biological term
Association: gene-biological term associations from literature-supported statements describing functions of genes
Measurement: association by literature curation

galanin-like peptide. This gene encodes a member of the galanin family of neuropeptides. The encoded protein binds galanin receptors 1, 2 and 3 with the highest affinity for galanin receptor 3 and has been implicated in biological processes involving the central nervous system including hypothalamic regulation of metabolism and reproduction. A peptide encoded by a splice variant of this gene, termed alarin, has vasoactive properties, displays antimicrobial activity against E. coli, and may serve as a marker for neuroblastic tumors.[provided by RefSeq, Nov 2014] (NCBI Entrez Gene Database, 85569)

Genes (2):
GAL, GALP
